# corticospinal neuron axon guidance through spinal cord

Organism: Homo sapiens
Source: Gene Ontology annotations
Aspect: biological process
Evidence codes: IMP mutant phenotype

The process in which the migration of an axon growth cone of a pyramidal cell that is part of the corticospinal tract is directed after decussation through the spinal cord in response to a combination of attractive and repulsive cues.

Genes annotated directly (1):
- SLIT2 (slit guidance ligand 2): involved in, IMP PMID:10975526

Identifier: GO:0021972
Synonyms: corticospinal neuron axon pathfinding through spinal cord
Parent terms: is a axon guidance; part of corticospinal neuron axon guidance
